CRLF2 (Homo sapiens): relations recorded in curated interaction databases

CRLF2 interacts with ABHD14A (BioGRID) [PMID 33961781]; ABHD17B (BioGRID) [PMID 33961781]; ACVR1B (BioGRID) [PMID 33961781]; ACVR2A (BioGRID) [PMID 33961781]; ADAM10 (BioGRID) [PMID 33961781]; ANTXR1 (BioGRID) [PMID 33961781]; ARL8B (BioGRID) [PMID 33961781]; BCAM (BioGRID) [PMID 33961781]; BMPR1A (BioGRID) [PMID 33961781]; COA1 (BioGRID) [PMID 33961781]; CPD (BioGRID) [PMID 33961781]; DCAKD (BioGRID) [PMID 33961781]; DIPK1A (BioGRID) [PMID 33961781]; EPHB4 (BioGRID) [PMID 33961781]; FGFR1 (BioGRID) [PMID 33961781]; FGFR2 (BioGRID) [PMID 33961781]; FGFR3 (BioGRID) [PMID 33961781]; FGFR4 (BioGRID) [PMID 33961781]; FUT8 (BioGRID) [PMID 33961781]; HS6ST1 (BioGRID) [PMID 33961781]; IFNGR1 (BioGRID) [PMID 33961781]; IL7R (HPRD) [PMID 11418668]; ITFG1 (BioGRID) [PMID 33961781]; ITPRIP (BioGRID) [PMID 33961781]; JAK1 (BioGRID) [PMID 33961781].
CRLF2 interacts with JAK2 (HPRD) [PMID 10872831, 20974963]; LMF2 (BioGRID) [PMID 33961781]; LRFN3 (BioGRID) [PMID 33961781]; MAN2A2 (BioGRID) [PMID 33961781]; MET (BioGRID) [PMID 33961781]; METTL15 (BioGRID) [PMID 33961781]; MFAP3 (BioGRID) [PMID 33961781]; MPZL1 (BioGRID) [PMID 33961781]; MTX3 (BioGRID) [PMID 33961781]; NETO2 (BioGRID) [PMID 33961781]; NMU (BioGRID) [PMID 33961781]; PIGB (BioGRID) [PMID 33961781]; PLXNA2 (BioGRID) [PMID 33961781]; PODXL2 (BioGRID) [PMID 33961781]; PRKDC (BioGRID) [PMID 33961781]; RNF149 (BioGRID) [PMID 33961781]; SEMA4F (BioGRID) [PMID 33961781]; SLC25A46 (BioGRID) [PMID 33961781]; SLC26A2 (BioGRID) [PMID 33961781]; SLC39A11 (BioGRID) [PMID 33961781]; SLC9A1 (BioGRID) [PMID 33961781]; SPPL2B (BioGRID) [PMID 33961781]; ST6GALNAC3 (BioGRID) [PMID 33961781]; STIM1 (BioGRID) [PMID 33961781]; STIM2 (BioGRID) [PMID 33961781].
CRLF2 interacts with STK39 (BioGRID) [PMID 33961781]; SUSD1 (BioGRID) [PMID 33961781]; TAMM41 (BioGRID) [PMID 33961781]; TEX13B (BioGRID) [PMID 33961781]; TMED4 (BioGRID) [PMID 33961781]; TMEM59L (BioGRID) [PMID 33961781]; TSLP (HPRD) [PMID 10881176, 10974032, 11418668]; UGCG (BioGRID) [PMID 33961781]; WDR44 (BioGRID) [PMID 33961781]; ZDHHC13 (BioGRID) [PMID 33961781].